Gene list: duodenal ulcer
Species: Homo sapiens
Database: Harmonizome dataset GWASdb SNP-Phenotype Associations
Description: Adding UMLS CUI for Curling Ulcer C0013295. (Human Disease Ontology, DOID_1724)
Link: http://jjwanglab.org/gwasdb/gwasdb2/gwasdb2/go_trait/HP:0002588
Set type: phenotype
Association: gene-phenotype associations by manual GWAS curation
Measurement: genetic association by data aggregation from genome-wide association and other genetic association studies

Genes (27):
PSCA, LY6K, EYS, LOC100288181, LY6D, SDR9C7, JAZF1, TBC1D26, ATE1, SND1, ISM1, WDFY3, COL4A2, ARC, PEX5L, TLE4, PRMT7, SMAD1, NIPA1, RIMBP2, PCM1, DLGAP1, LOC643339, LOC100505498, DSCAM,
MTDH, MLLT3
